Set: regulation of retinoic acid biosynthetic process (GO:1900052)
Species: Danio rerio
Database: FishEnrichr library GO Biological Process GeneRIF Predicted zscore
Set type: genes predicted for the term from their co-expression with genes already linked to it

Genes (51):
- ascl1a (achaete-scute family bHLH transcription factor 1a)
- atoh8 (atonal bHLH transcription factor 8)
- boc (BOC cell adhesion associated, oncogene regulated)
- cav1 (caveolin 1)
- cavin1b (caveolae associated protein 1b)
- ccdc80 (coiled-coil domain containing 80)
- cdo1 (cysteine dioxygenase, type I)
- col12a1b (collagen, type XII, alpha 1b)
- col1a1b (collagen, type I, alpha 1b)
- crabp2a (cellular retinoic acid binding protein 2, a)
- dla (deltaA)
- dlx5a (distal-less homeobox 5a)
- egr2b (early growth response 2b)
- fabp7a (fatty acid binding protein 7, brain, a)
- fgfr2 (fibroblast growth factor receptor 2)
- foxc1b (forkhead box C1b)
- gja1b (gap junction protein alpha 1b)
- gna12a (G protein subunit alpha 12a)
- hmx1 (H6 family homeobox 1)
- jag1b (jagged canonical Notch ligand 1b)
- jun (Jun proto-oncogene, AP-1 transcription factor subunit)
- kremen1 (kringle containing transmembrane protein 1)
- lum (lumican)
- mdka (midkine a)
- mmp14a (matrix metallopeptidase 14a (membrane-inserted))
- mmp14b (matrix metallopeptidase 14b (membrane-inserted))
- mmp2 (matrix metallopeptidase 2)
- naca (nascent polypeptide associated complex subunit alpha)
- nanos1 (nanos homolog 1)
- nog2 (noggin 2)
- nr2f1a (nuclear receptor subfamily 2, group F, member 1a)
- otpb (orthopedia homeobox b)
- pdgfrb (platelet-derived growth factor receptor, beta polypeptide)
- pitx3 (paired-like homeodomain 3)
- pthlha (parathyroid hormone-like hormone a)
- rpl22 (ribosomal protein L22)
- rpl36 (ribosomal protein L36)
- s1pr1 (sphingosine-1-phosphate receptor 1)
- sfrp5 (secreted frizzled-related protein 5)
- slc1a2b (solute carrier family 1 member 2b)
- slc4a4a (solute carrier family 4 member 4a)
- smad1 (SMAD family member 1)
- sparc (secreted protein, acidic, cysteine-rich (osteonectin))
- spry4 (sprouty homolog 4 (Drosophila))
- tgfb1a (transforming growth factor, beta 1a)
- tmsb4x (thymosin beta 4 X-linked)
- tp63 (tumor protein p63)
- wnt2 (wingless-type MMTV integration site family member 2)
- wnt3 (wingless-type MMTV integration site family, member 3)
- wt1a (WT1 transcription factor a)
- zap70 (zeta chain of T cell receptor associated protein kinase 70)
